Organism: Homo sapiens
Source: TransmiR v3, ChIP-seq

Level 1: binding at a predicted promoter (261):
hsa-let-7a-2, hsa-let-7a-3, hsa-let-7b, hsa-mir-100, hsa-mir-101-1, hsa-mir-10392, hsa-mir-10393, hsa-mir-10394, hsa-mir-10395, hsa-mir-10396a, hsa-mir-10396b, hsa-mir-10397, hsa-mir-10398, hsa-mir-10399, hsa-mir-10400, hsa-mir-10401, hsa-mir-10525, hsa-mir-10526, hsa-mir-107, hsa-mir-10a, hsa-mir-1179, hsa-mir-1184-1, hsa-mir-12119, hsa-mir-12127, hsa-mir-12130,
hsa-mir-12133, hsa-mir-12136, hsa-mir-1225, hsa-mir-1229, hsa-mir-1231, hsa-mir-1234, hsa-mir-1244-1, hsa-mir-1244-3, hsa-mir-125b-1, hsa-mir-1260b, hsa-mir-1271, hsa-mir-1282, hsa-mir-1284, hsa-mir-129-2, hsa-mir-1293, hsa-mir-1294, hsa-mir-1295a, hsa-mir-1302-10, hsa-mir-1302-2, hsa-mir-1302-3, hsa-mir-1302-9, hsa-mir-1305, hsa-mir-132, hsa-mir-146b, hsa-mir-151a,
hsa-mir-15a, hsa-mir-16-1, hsa-mir-1827, hsa-mir-1843, hsa-mir-194-1, hsa-mir-197, hsa-mir-199a-2, hsa-mir-203a, hsa-mir-203b, hsa-mir-212, hsa-mir-214, hsa-mir-215, hsa-mir-218-1, hsa-mir-219a-1, hsa-mir-221, hsa-mir-222, hsa-mir-2276, hsa-mir-2355, hsa-mir-23b, hsa-mir-24-1, hsa-mir-26a-1, hsa-mir-26b, hsa-mir-27b, hsa-mir-29b-2, hsa-mir-29c,
hsa-mir-30a, hsa-mir-3124, hsa-mir-3128, hsa-mir-3143, hsa-mir-3174, hsa-mir-3178, hsa-mir-3180-1, hsa-mir-3180-2, hsa-mir-3180-3, hsa-mir-3180-4, hsa-mir-3180-5, hsa-mir-3183, hsa-mir-3184, hsa-mir-3185, hsa-mir-3188, hsa-mir-3190, hsa-mir-3191, hsa-mir-3194, hsa-mir-3196, hsa-mir-3197, hsa-mir-3202-1, hsa-mir-3202-2, hsa-mir-320c-1, hsa-mir-320e, hsa-mir-330,
hsa-mir-335, hsa-mir-33b, hsa-mir-3605, hsa-mir-3613, hsa-mir-3619, hsa-mir-3648-1, hsa-mir-3648-2, hsa-mir-3650, hsa-mir-3660, hsa-mir-3661, hsa-mir-3671, hsa-mir-3678, hsa-mir-3679, hsa-mir-3680-2, hsa-mir-3688-2, hsa-mir-3692, hsa-mir-378a, hsa-mir-3913-1, hsa-mir-3913-2, hsa-mir-3925, hsa-mir-3926-1, hsa-mir-3944, hsa-mir-3978, hsa-mir-4251, hsa-mir-4278,
hsa-mir-4297, hsa-mir-4317, hsa-mir-4324, hsa-mir-4442, hsa-mir-4452, hsa-mir-4464, hsa-mir-4466, hsa-mir-4496, hsa-mir-4497, hsa-mir-4503, hsa-mir-4505, hsa-mir-4508, hsa-mir-4514, hsa-mir-451b, hsa-mir-4520-2, hsa-mir-4522, hsa-mir-4530, hsa-mir-4635, hsa-mir-4638, hsa-mir-4640, hsa-mir-4645, hsa-mir-4659b, hsa-mir-4660, hsa-mir-4667, hsa-mir-4669,
hsa-mir-4678, hsa-mir-4685, hsa-mir-4712, hsa-mir-4716, hsa-mir-4728, hsa-mir-4737, hsa-mir-4740, hsa-mir-4746, hsa-mir-4754, hsa-mir-4757, hsa-mir-4761, hsa-mir-4762, hsa-mir-4763, hsa-mir-4767, hsa-mir-4772, hsa-mir-4773-2, hsa-mir-4774, hsa-mir-4793, hsa-mir-4794, hsa-mir-4802, hsa-mir-5002, hsa-mir-5004, hsa-mir-5087, hsa-mir-5188, hsa-mir-5189,
hsa-mir-5191, hsa-mir-5194, hsa-mir-548aj-1, hsa-mir-548aq, hsa-mir-548f-3, hsa-mir-548h-2, hsa-mir-548s, hsa-mir-548x, hsa-mir-548y, hsa-mir-548z, hsa-mir-550a-3, hsa-mir-564, hsa-mir-568, hsa-mir-5687, hsa-mir-5692c-2, hsa-mir-5693, hsa-mir-5696, hsa-mir-5698, hsa-mir-570, hsa-mir-5700, hsa-mir-5703, hsa-mir-5707, hsa-mir-5787, hsa-mir-582, hsa-mir-592,
hsa-mir-603, hsa-mir-6073, hsa-mir-6077, hsa-mir-608, hsa-mir-6080, hsa-mir-6081, hsa-mir-6083, hsa-mir-6127, hsa-mir-6132, hsa-mir-629, hsa-mir-632, hsa-mir-639, hsa-mir-6504, hsa-mir-6505, hsa-mir-651, hsa-mir-6511a-2, hsa-mir-6513, hsa-mir-652, hsa-mir-6529, hsa-mir-670, hsa-mir-6717, hsa-mir-6724-1, hsa-mir-6724-2, hsa-mir-6724-3, hsa-mir-6724-4,
hsa-mir-6730, hsa-mir-6736, hsa-mir-6764, hsa-mir-6770-2, hsa-mir-6777, hsa-mir-6779, hsa-mir-6784, hsa-mir-6796, hsa-mir-6800, hsa-mir-6810, hsa-mir-6815, hsa-mir-6821, hsa-mir-6842, hsa-mir-6859-2, hsa-mir-6871, hsa-mir-6883, hsa-mir-6891, hsa-mir-7-2, hsa-mir-7-3, hsa-mir-7704, hsa-mir-7845, hsa-mir-7846, hsa-mir-7854, hsa-mir-7855, hsa-mir-7973-2,
hsa-mir-8059, hsa-mir-8061, hsa-mir-8075, hsa-mir-8085, hsa-mir-9-2, hsa-mir-92b, hsa-mir-9898, hsa-mir-9902-1, hsa-mir-9902-2, hsa-mir-9903, hsa-mir-9986

Level 2: binding at a promoter supported by high-throughput data (513):
hsa-mir-616, hsa-mir-6836, hsa-mir-548aw, hsa-mir-7703, hsa-mir-4444-1, hsa-mir-6853, hsa-mir-6747, hsa-mir-6511b-2, hsa-mir-7114, hsa-mir-612, hsa-mir-101-2, hsa-mir-3140, hsa-mir-4315-1, hsa-mir-671, hsa-mir-6868, hsa-mir-7113, hsa-mir-766, hsa-mir-4458, hsa-mir-3646, hsa-mir-4479, hsa-mir-6780a, hsa-mir-4730, hsa-mir-4523, hsa-mir-4784, hsa-mir-6847,
hsa-mir-320a, hsa-mir-1825, hsa-mir-4766, hsa-mir-6735, hsa-mir-643, hsa-mir-644a, hsa-mir-1909, hsa-mir-20a, hsa-mir-4648, hsa-mir-4779, hsa-mir-548j, hsa-mir-3691, hsa-mir-6890, hsa-mir-6833, hsa-mir-609, hsa-mir-941-5, hsa-mir-1302-11, hsa-mir-658, hsa-mir-6855, hsa-mir-6874, hsa-mir-3189, hsa-mir-4315-2, hsa-mir-4449, hsa-mir-6512, hsa-mir-3192,
hsa-mir-1183, hsa-mir-6895, hsa-mir-4658, hsa-mir-588, hsa-mir-4295, hsa-mir-1322, hsa-mir-4529, hsa-mir-6758, hsa-mir-4720, hsa-mir-4515, hsa-mir-6803, hsa-mir-6850, hsa-mir-1273h, hsa-let-7a-1, hsa-mir-4485, hsa-mir-6721, hsa-mir-181a-1, hsa-mir-4800, hsa-mir-142, hsa-mir-1291, hsa-mir-6514, hsa-mir-942, hsa-mir-7976, hsa-mir-3199-2, hsa-mir-301a,
hsa-mir-5702, hsa-mir-146a, hsa-mir-613, hsa-mir-1236, hsa-mir-191, hsa-mir-3150a, hsa-mir-3165, hsa-let-7i, hsa-mir-5587, hsa-mir-762, hsa-mir-30e, hsa-mir-103a-2, hsa-mir-6728, hsa-mir-6866, hsa-mir-8072, hsa-mir-8066, hsa-mir-550a-1, hsa-mir-4751, hsa-mir-4482, hsa-mir-128-1, hsa-mir-555, hsa-mir-4724, hsa-mir-3133, hsa-mir-4467, hsa-mir-4512,
hsa-mir-6767, hsa-mir-4440, hsa-mir-544b, hsa-mir-3179-1, hsa-mir-2467, hsa-mir-6719, hsa-mir-6869, hsa-mir-6752, hsa-mir-3160-1, hsa-mir-6753, hsa-mir-3677, hsa-mir-148b, hsa-mir-4771-2, hsa-mir-4525, hsa-mir-939, hsa-mir-6776, hsa-mir-3909, hsa-mir-4653, hsa-mir-589, hsa-mir-324, hsa-mir-4642, hsa-mir-6741, hsa-mir-581, hsa-mir-6781, hsa-mir-4738,
hsa-mir-4676, hsa-mir-1287, hsa-mir-636, hsa-mir-4727, hsa-mir-595, hsa-mir-4677, hsa-mir-941-4, hsa-mir-6508, hsa-mir-6729, hsa-mir-4755, hsa-mir-6509, hsa-mir-6823, hsa-mir-5695, hsa-mir-4655, hsa-mir-6124, hsa-mir-4796, hsa-mir-2116, hsa-mir-3162, hsa-mir-4470, hsa-mir-3064, hsa-mir-6864, hsa-mir-6840, hsa-mir-6830, hsa-mir-7109, hsa-mir-5001,
hsa-mir-933, hsa-mir-1255b-2, hsa-mir-4721, hsa-mir-4748, hsa-mir-548ar, hsa-mir-183, hsa-mir-30c-1, hsa-mir-4744, hsa-mir-941-2, hsa-mir-6865, hsa-mir-6733, hsa-mir-6783, hsa-mir-548k, hsa-mir-5094, hsa-mir-6879, hsa-mir-6804, hsa-mir-1289-1, hsa-mir-6854, hsa-mir-6778, hsa-let-7f-2, hsa-mir-6873, hsa-mir-4666a, hsa-mir-375, hsa-let-7d, hsa-mir-6805,
hsa-mir-3607, hsa-mir-7856, hsa-mir-3614, hsa-mir-378j, hsa-mir-4688, hsa-mir-761, hsa-mir-3179-4, hsa-mir-614, hsa-mir-1249, hsa-mir-106b, hsa-mir-4732, hsa-mir-4659a, hsa-mir-3142, hsa-mir-96, hsa-mir-3173, hsa-mir-6844, hsa-mir-611, hsa-mir-15b, hsa-mir-1276, hsa-mir-130b, hsa-mir-4511, hsa-mir-8055, hsa-mir-578, hsa-mir-6878, hsa-mir-4782,
hsa-mir-6848, hsa-mir-342, hsa-mir-4786, hsa-mir-4506, hsa-mir-5187, hsa-mir-1266, hsa-mir-320b-2, hsa-mir-1178, hsa-mir-5585, hsa-mir-1539, hsa-mir-562, hsa-mir-6723, hsa-let-7f-1, hsa-mir-3654, hsa-mir-1180, hsa-mir-4434, hsa-mir-6839, hsa-mir-4633, hsa-mir-144, hsa-mir-1233-1, hsa-mir-579, hsa-mir-3939, hsa-mir-22, hsa-mir-5089, hsa-mir-92a-1,
hsa-mir-4307, hsa-mir-664b, hsa-mir-1278, hsa-mir-6755, hsa-mir-6084, hsa-mir-6826, hsa-mir-8077, hsa-mir-3122, hsa-mir-6859-1, hsa-mir-1913, hsa-mir-6846, hsa-mir-6766, hsa-mir-423, hsa-mir-4446, hsa-mir-148a, hsa-mir-1290, hsa-mir-6506, hsa-mir-3662, hsa-mir-4534, hsa-mir-769, hsa-mir-635, hsa-mir-6762, hsa-mir-153-2, hsa-mir-6133, hsa-mir-4453,
hsa-mir-6743, hsa-mir-941-3, hsa-mir-7702, hsa-mir-4657, hsa-mir-29b-1, hsa-mir-6838, hsa-mir-6817, hsa-mir-6501, hsa-mir-6825, hsa-mir-8086, hsa-mir-3653, hsa-mir-1233-2, hsa-mir-301b, hsa-mir-548e, hsa-mir-3620, hsa-mir-5006, hsa-mir-5692b, hsa-mir-17, hsa-mir-648, hsa-mir-3181, hsa-mir-6759, hsa-mir-4312, hsa-mir-4668, hsa-mir-628, hsa-mir-3158-1,
hsa-mir-3655, hsa-mir-1238, hsa-mir-182, hsa-mir-155, hsa-mir-1281, hsa-mir-2277, hsa-mir-6889, hsa-mir-3680-1, hsa-mir-3130-2, hsa-mir-3164, hsa-mir-638, hsa-mir-7974, hsa-mir-4441, hsa-mir-1181, hsa-mir-6769a, hsa-mir-5682, hsa-mir-6786, hsa-mir-6820, hsa-mir-1277, hsa-mir-580, hsa-mir-3917, hsa-mir-3121, hsa-mir-4707, hsa-mir-941-1, hsa-mir-7851,
hsa-mir-6816, hsa-mir-3176, hsa-mir-548v, hsa-mir-6849, hsa-mir-6862-1, hsa-mir-3153, hsa-mir-6862-2, hsa-mir-2110, hsa-mir-6789, hsa-mir-6750, hsa-mir-181b-1, hsa-mir-4750, hsa-mir-597, hsa-mir-3177, hsa-mir-936, hsa-mir-1288, hsa-mir-3198-2, hsa-mir-4706, hsa-mir-95, hsa-mir-3611, hsa-mir-4646, hsa-mir-185, hsa-mir-664a, hsa-mir-4999, hsa-mir-3157,
hsa-mir-6732, hsa-mir-4709, hsa-mir-1255a, hsa-mir-6751, hsa-mir-6801, hsa-mir-4795, hsa-mir-5009, hsa-mir-4775, hsa-mir-4459, hsa-mir-3916, hsa-mir-4448, hsa-mir-6885, hsa-mir-4695, hsa-mir-4723, hsa-mir-1292, hsa-mir-6515, hsa-mir-3942, hsa-mir-3138, hsa-mir-93, hsa-mir-4745, hsa-mir-1306, hsa-mir-1914, hsa-mir-4644, hsa-mir-647, hsa-mir-548as,
hsa-mir-6511a-1, hsa-mir-558, hsa-mir-6791, hsa-mir-3163, hsa-mir-30d, hsa-mir-6837, hsa-mir-4765, hsa-mir-3132, hsa-mir-659, hsa-mir-1226, hsa-mir-454, hsa-mir-5706, hsa-mir-548d-1, hsa-mir-5088, hsa-mir-940, hsa-mir-548o-2, hsa-mir-19b-1, hsa-mir-5690, hsa-mir-4804, hsa-mir-484, hsa-mir-6785, hsa-mir-6807, hsa-mir-4632, hsa-mir-451a, hsa-mir-7705,
hsa-mir-6859-3, hsa-mir-877, hsa-mir-5697, hsa-mir-1227, hsa-mir-4749, hsa-mir-5091, hsa-mir-1343, hsa-mir-7106, hsa-mir-98, hsa-mir-4690, hsa-mir-4651, hsa-mir-6856, hsa-mir-6877, hsa-mir-6790, hsa-mir-21, hsa-mir-6812, hsa-mir-1304, hsa-mir-7-1, hsa-mir-4258, hsa-mir-4435-1, hsa-mir-19a, hsa-mir-6806, hsa-mir-6798, hsa-mir-6793, hsa-mir-6797,
hsa-mir-600, hsa-mir-1273d, hsa-mir-6831, hsa-mir-6754, hsa-mir-6834, hsa-mir-4639, hsa-mir-5047, hsa-mir-6748, hsa-mir-4517, hsa-mir-943, hsa-mir-6511b-1, hsa-mir-1537, hsa-mir-6894, hsa-mir-6832, hsa-mir-922, hsa-mir-6824, hsa-mir-6835, hsa-mir-7111, hsa-mir-4504, hsa-mir-4663, hsa-mir-3193, hsa-mir-676, hsa-mir-548t, hsa-mir-583, hsa-mir-627,
hsa-mir-1307, hsa-mir-103a-1, hsa-mir-26a-2, hsa-mir-33a, hsa-mir-505, hsa-mir-6886, hsa-mir-4729, hsa-mir-4306, hsa-mir-593, hsa-mir-2278, hsa-mir-630, hsa-mir-586, hsa-mir-4498, hsa-mir-6780b, hsa-mir-4691, hsa-mir-6884, hsa-mir-548bb, hsa-mir-4457, hsa-mir-640, hsa-mir-6749, hsa-mir-6770-1, hsa-mir-6802, hsa-mir-7110, hsa-mir-548al, hsa-mir-744,
hsa-mir-3115, hsa-mir-3146, hsa-mir-4781, hsa-mir-6857, hsa-mir-5581, hsa-mir-3656, hsa-mir-29a, hsa-mir-4743, hsa-mir-3652, hsa-mir-4518, hsa-mir-1248, hsa-mir-4722, hsa-mir-186, hsa-mir-2909, hsa-mir-1285-1, hsa-mir-361, hsa-mir-623, hsa-mir-1303, hsa-mir-3940, hsa-mir-3137, hsa-mir-5582, hsa-mir-6770-3, hsa-mir-3618, hsa-mir-30b, hsa-mir-3615,
hsa-mir-339, hsa-mir-4753, hsa-mir-4742, hsa-mir-3136, hsa-mir-6768, hsa-mir-210, hsa-mir-626, hsa-mir-637, hsa-mir-6125, hsa-mir-591, hsa-mir-4438, hsa-mir-32, hsa-mir-3651, hsa-mir-1268b, hsa-mir-5193, hsa-mir-4435-2, hsa-mir-18a, hsa-mir-5090, hsa-mir-1254-1, hsa-mir-554, hsa-mir-6851, hsa-mir-378d-2, hsa-mir-6742, hsa-mir-6852, hsa-mir-6861,
hsa-mir-548l, hsa-mir-3912, hsa-mir-6819, hsa-mir-16-2, hsa-mir-6516, hsa-mir-499a, hsa-mir-25, hsa-mir-425, hsa-mir-6079, hsa-mir-5000, hsa-mir-6799, hsa-mir-6763, hsa-mir-6739

Transcription factor: IRF1 (interferon regulatory factor 1)
